Organism: Mus musculus
Source: Mouse Genome Informatics, Mammalian Phenotype annotations of single-gene genotypes

Genes whose perturbation gives this phenotype (2):
- Spock3 (sparc/osteonectin, cwcv and kazal-like domains proteoglycan 3): Spock3<Tg(lacZ)78-8Tyama>/Spock3<Tg(lacZ)78-8Tyama> PMID:25138526
- Pik3r2 (phosphoinositide-3-kinase regulatory subunit 2): Pik3r2<em1Gldn>/Pik3r2<em1Gldn> PMID:32856318

Further genes annotated to more specific terms (1):
Dmd

Phenotype: neuron hypertrophy
increased size of any of the structural and functional units of the nervous system, which consist of the nerve cell body, the dendrites, and the axon
Identifier: MP:0005603
Synonyms: increased nerve cell size; increased neuron size; neuronal hypertrophy
Parent terms: is a abnormal neuron morphology
Child terms with annotated genes: increased somatotroph cell size (1)
